GO term: S-nitrosoglutathione reductase (NADH) activity
Species: Drosophila melanogaster
Database: Gene Ontology annotations
Description: Catalysis of the reaction: S-nitrosoglutathione + NADH + H+ = S-(hydroxysulfenamide)glutathione + NAD+.
Identifier: GO:0080007
Parent terms: is a oxidoreductase activity, acting on the CH-OH group of donors, NAD or NADP as acceptor
Aspect: molecular function
Evidence codes: IMP mutant phenotype

Genes annotated directly (1):
- Fdh (Formaldehyde dehydrogenase): enables, IMP PMID:20932929
